Set: Glycogen storage disease type 2
Species: Homo sapiens
Database: Enrichr library Rare Diseases GeneRIF ARCHS4 Predictions
Set type: genes associated with a disease
Resource: https://www.ncbi.nlm.nih.gov/gene/about-generif

Genes (200):
CLIC5, SBNO2, FCGRT, IGF2R, PERM1, MAN2B1, CRAT, PNPLA2, PLEKHM2, GYS1, PLEKHO2, TMEM127, MVP, ARHGEF11, TPCN1, FHL3, PFKFB1, ARHGEF10L, CTSA, ACP2, TRIM54, ZNF865, PACSIN3, INPPL1, TNFRSF1A,
TMBIM1, WI2-1896O14.1, TNNI2, C1QC, ATP2A1, TRIP10, TPP1, FYCO1, NAGLU, HJV, SPI1, STK40, DPP7, ADSS1, CKM, SCN4A, ENGASE, SVIL, DNASE1L1, MGAT1, JPH2, GNS, ZDHHC5, DGAT1, ANXA11,
GRINA, MGAT4B, CTSD, PNPLA6, CACNA1S, TNIP1, INF2, OPTN, SMTNL1, CLPTM1, FHOD1, ACO2, AMDHD2, SLC38A10, KLHL38, STAC3, COQ8A, TNFRSF14, GNAI2, LASP1, C10orf71, PLXND1, MYOT, KIAA2013, SMCO1,
SYPL2, CAPNS1, MYLK2, PLXNB2, HEXB, SDF4, SLC4A2, UNC93B1, TXLNB, RAPGEF1, RXRA, MAPKAPK2, TFE3, PRKACA, CEBPB, TSPAN4, PGAM2, MYO9B, PPP1R12C, MAP3K11, LMF2, SLN, DNM2, TCEA3, CHMP4B,
MYO1C, MYO18A, ANPEP, VASP, AGPAT3, TOM1, TBC1D2B, TCIRG1, TGOLN2, BCL3, FASTK, ARAP1, GNB2, H6PD, CTDNEP1, LRP10, STBD1, CTSB, NINJ1, ZNF710, CENPB, PGAP6, APH1A, RYR1, CYP27A1,
GRN, ANKRD23, ENG, CORO1B, MYF6, OBSCN, PRKCD, FLII, NUCB1, USF2, FBXW5, TMOD4, AGPAT2, CTDSP1, CHPF2, HS1BP3, WDR81, CTSZ, AP5B1, OGDH, ARSA, MYADML2, SECTM1, CASQ1, ANAPC2,
SQSTM1, SYNPO, MAN2C1, DHRS7C, CD68, CLCN7, SELENOP, ACSL1, ABCD1, FURIN, CD81, MFN2, LDHD, TNS3, KIF1C, ZSWIM8, ZYX, WDTC1, TAOK2, MYBPC1, SIRPA, OSCAR, SLC15A3, MYOZ1, ESRRA,
CD14, RAB5C, TMEM259, SLC36A1, LAMP1, EHBP1L1, PGM1, SHISA4, NFE2L1, IFI30, MYBPC2, OGFR, AKT1, IL13RA1, GAK, TYMP, ZDHHC7, FITM1, METRNL, PSAP, VPS37C, TCAP, GAA, AKT1S1, ACADVL
